# T-helper 1 cell - Skin

Organism: Homo sapiens
Source: Enrichr library HuBMAP ASCTplusB augmented 2022
Set type: marker genes of a cell type
Resource: https://hubmapconsortium.github.io/ccf-asct-reporter/

Genes (103):
- CD209 (CD209 molecule)
- CD300A (CD300a molecule)
- SAMSN1 (SAM domain, SH3 domain and nuclear localization signals 1)
- ARHGAP9 (Rho GTPase activating protein 9)
- PRF1 (perforin 1)
- HLA-DMB (major histocompatibility complex, class II, DM beta)
- TAGAP (T cell activation RhoGTPase activating protein)
- ALOX5AP (arachidonate 5-lipoxygenase activating protein)
- GZMK (granzyme K)
- LCP2 (lymphocyte cytosolic protein 2)
- PARVG (parvin gamma)
- HLA-DOA (major histocompatibility complex, class II, DO alpha)
- FPR3 (formyl peptide receptor 3)
- PTPRCAP (protein tyrosine phosphatase receptor type C associated protein)
- TRAC (T cell receptor alpha constant)
- JAML (junction adhesion molecule like)
- GNLY (granulysin)
- SLA (Src like adaptor)
- GZMH (granzyme H)
- WAS (WASP actin nucleation promoting factor)
- GIMAP1 (GTPase, IMAP family member 1)
- APOBR (apolipoprotein B receptor)
- MPEG1 (macrophage expressed 1)
- CXCR3 (C-X-C motif chemokine receptor 3)
- SPOCK2 (SPARC (osteonectin), cwcv and kazal like domains proteoglycan 2)
- NCF4 (neutrophil cytosolic factor 4)
- KCNQ1 (potassium voltage-gated channel subfamily Q member 1)
- GPR171 (G protein-coupled receptor 171)
- CD3D (CD3 delta subunit of T-cell receptor complex)
- TRDC (T cell receptor delta constant)
- TIGIT (T cell immunoreceptor with Ig and ITIM domains)
- IL2RG (interleukin 2 receptor subunit gamma)
- CD5 (CD5 molecule)
- CST7 (cystatin F)
- UBASH3A (ubiquitin associated and SH3 domain containing A)
- CD69 (CD69 molecule)
- GMFG (glia maturation factor gamma)
- SKAP1 (src kinase associated phosphoprotein 1)
- TRAT1 (T cell receptor associated transmembrane adaptor 1)
- TNFSF8 (TNF superfamily member 8)
- TRBV20-1 (T cell receptor beta variable 20-1)
- ITGAL (integrin subunit alpha L)
- CD2 (CD2 molecule)
- SIRPG (signal regulatory protein gamma)
- RASAL3 (RAS protein activator like 3)
- CD4 (CD4 molecule)
- ARHGAP30 (Rho GTPase activating protein 30)
- GZMA (granzyme A)
- TRGC2 (T cell receptor gamma constant 2)
- NCKAP1L (NCK associated protein 1 like)
- C11orf21 (chromosome 11 open reading frame 21)
- CD84 (CD84 molecule)
- CYTH4 (cytohesin 4)
- CCR2 (C-C motif chemokine receptor 2)
- MS4A6A (membrane spanning 4-domains A6A)
- AOAH (acyloxyacyl hydrolase)
- HLA-DPB1 (major histocompatibility complex, class II, DP beta 1)
- ZNF831 (zinc finger protein 831)
- DOK2 (docking protein 2)
- CD48 (CD48 molecule)
- NFAM1 (NFAT activating protein with ITAM motif 1)
- GIMAP4 (GTPase, IMAP family member 4)
- GIMAP5 (GTPase, IMAP family member 5)
- CYTIP (cytohesin 1 interacting protein)
- CD53 (CD53 molecule)
- PTPRC (protein tyrosine phosphatase receptor type C)
- VAV1 (vav guanine nucleotide exchange factor 1)
- CCR5 (C-C motif chemokine receptor 5)
- IKZF1 (IKAROS family zinc finger 1)
- PIK3R5 (phosphoinositide-3-kinase regulatory subunit 5)
- CD8A (CD8 subunit alpha)
- SIT1 (signaling threshold regulating transmembrane adaptor 1)
- P2RY10 (P2Y receptor family member 10)
- SH2D1A (SH2 domain containing 1A)
- KLRB1 (killer cell lectin like receptor B1)
- GIMAP7 (GTPase, IMAP family member 7)
- CD247 (CD247 molecule)
- TRBC1 (T cell receptor beta constant 1)
- MYO1F (myosin IF)
- SLCO2B1 (solute carrier organic anion transporter family member 2B1)
- DPEP2 (dipeptidase 2)
- CD8B (CD8 subunit beta)
- PPP1R16B (protein phosphatase 1 regulatory subunit 16B)
- SNX20 (sorting nexin 20)
- PLEK (pleckstrin)
- MYO1G (myosin IG)
- CD3E (CD3 epsilon subunit of T-cell receptor complex)
- SASH3 (SAM and SH3 domain containing 3)
- CD52 (CD52 molecule)
- ICOS (inducible T cell costimulator)
- FASLG (Fas ligand)
- SELL (selectin L)
- TMEM273 (transmembrane protein 273)
- TIPE2 (TNF alpha induced protein 8 like 2)
- GRAP2 (GRB2 related adaptor protein 2)
- CD40LG (CD40 ligand)
- SLAMF1 (signaling lymphocytic activation molecule family member 1)
- BIN2 (bridging integrator 2)
- BATF (basic leucine zipper ATF-like transcription factor)
- NKG7 (natural killer cell granule protein 7)
- IL10RA (interleukin 10 receptor subunit alpha)
- GIMAP6 (GTPase, IMAP family member 6)
- HAVCR2 (hepatitis A virus cellular receptor 2)
